lung squamous cell carcinoma
Drosophila melanogaster, Alliance of Genome Resources disease annotations

A non-small cell lung carcinoma that has material basis in the squamous cell.

Identifier: DOID:3907
Synonyms: epidermoid carcinoma of lung; epidermoid cell carcinoma of the lung; LUSC; SCC - Squamous cell carcinoma of lung; Squamous cell carcinoma of lung; squamous cell carcinoma of the lung
Parent terms: is a squamous cell carcinoma; is a lung non-small cell carcinoma
Evidence codes: IEA electronic annotation

Associated genes (50):
- arm (armadillo): marker via orthology, IEA based on CTNNB1 (Hsa)
- Arpc5 (Actin-related protein 2/3 complex, subunit 5): marker via orthology, IEA based on ARPC5 (Hsa)
- Bsg (Basigin): marker via orthology, IEA based on BSG (Hsa)
- btl (breathless): implicated via orthology, IEA based on FGFR4 (Hsa)
- Cbl (Cbl proto-oncogene): marker via orthology, IEA based on CBLB (Hsa)
- Cdk4 (Cyclin-dependent kinase 4): marker via orthology, IEA based on CDK4 (Hsa)
- CG17684 (uncharacterized protein): marker via orthology, IEA based on FAP (Hsa)
- CG4332 (uncharacterized protein): marker via orthology, IEA based on CLPTM1L (Hsa) | implicated via orthology, IEA based on CLPTM1L (Hsa)
- CG45002 (uncharacterized protein): marker via orthology, IEA based on FAP (Hsa)
- CG7497 (uncharacterized protein): marker via orthology, IEA based on PTGER2 (Hsa)
- CycD (Cyclin D): marker via orthology, IEA based on CCND1 (Hsa) | implicated via orthology, IEA based on CCND2 (Hsa)
- Cyt-c-d (Cytochrome c distal): marker via orthology, IEA based on CYCS (Hsa)
- Cyt-c-p (Cytochrome c proximal): marker via orthology, IEA based on CYCS (Hsa)
- Ddr (Discoidin domain receptor): marker via orthology, IEA based on DDR2 (Hsa)
- E2f1 (E2F transcription factor 1): marker via orthology, IEA based on E2F3 (Hsa) | implicated via orthology, IEA based on E2F1 (Hsa)
- E5 (E5): marker via orthology, IEA based on EMX2 (Hsa)
- ems (empty spiracles): marker via orthology, IEA based on EMX2 (Hsa)
- Fak (Focal adhesion kinase): marker via orthology, IEA based on PTK2 (Hsa)
- Gpxl (Glutathione peroxidase-like): implicated via orthology, IEA based on GPX1 (Hsa)
- htl (heartless): implicated via orthology, IEA based on FGFR4 (Hsa)
- Idh (Isocitrate dehydrogenase): marker via orthology, IEA based on IDH1 (Hsa)
- JhI-21 (Juvenile hormone Inducible-21): implicated via orthology, IEA based on SLC7A5 (Hsa)
- JMJD6 (Jumonji domain containing 6): marker via orthology, IEA based on JMJD6 (Hsa)
- LanB2 (Laminin B2): marker via orthology, IEA based on LAMC2 (Hsa)
- Mkp3 (Mitogen-activated protein kinase phosphatase 3): implicated via orthology, IEA based on DUSP6 (Hsa)
- mnd (minidiscs): implicated via orthology, IEA based on SLC7A5 (Hsa)
- nAChRalpha1 (nicotinic Acetylcholine Receptor alpha1): marker via orthology, IEA based on CHRNA5 (Hsa) | implicated via orthology, IEA based on CHRNA5 (Hsa)
- nAChRalpha3 (nicotinic Acetylcholine Receptor alpha3): implicated via orthology, IEA based on CHRNA5 (Hsa), CHRNB4 (Hsa); IEA based on CHRNB4 (Hsa) | marker via orthology, IEA based on CHRNA5 (Hsa), CHRNB4 (Hsa)
- nAChRalpha4 (nicotinic Acetylcholine Receptor alpha4): implicated via orthology, IEA based on CHRNA5 (Hsa) | marker via orthology, IEA based on CHRNA5 (Hsa)
- nAChRbeta1 (nicotinic Acetylcholine Receptor beta1): implicated via orthology, IEA based on CHRNB4 (Hsa); IEA based on CHRNA5 (Hsa), CHRNB4 (Hsa) | marker via orthology, IEA based on CHRNA5 (Hsa), CHRNB4 (Hsa)
- nAChRbeta2 (nicotinic Acetylcholine Receptor beta2): implicated via orthology, IEA based on CHRNA5 (Hsa) | marker via orthology, IEA based on CHRNA5 (Hsa)
- ome (omega): marker via orthology, IEA based on FAP (Hsa)
- p53 (p53): implicated via orthology, IEA based on TP73 (Hsa)
- PolE1 (DNA polymerase epsilon subunit 1): implicated via orthology, IEA based on POLE (Hsa)
- Psi (P-element somatic inhibitor): marker via orthology, IEA based on FUBP1 (Hsa)
- ptc (patched): implicated via orthology, IEA based on PTCH1 (Hsa)
- Pvr (PDGF- and VEGF-receptor related): marker via orthology, IEA based on CSF1R (Hsa)
- Sap-r (Saposin-related): implicated via orthology, IEA based on SFTPB (Hsa)
- SC35 (SR family splicing factor SC35): marker via orthology, IEA based on SRSF2 (Hsa)
- SF2 (Splicing factor 2): marker via orthology, IEA based on SRSF1 (Hsa)
- smal (smoke alarm): marker via orthology, IEA based on DDR2 (Hsa)
- spo (spook): implicated via orthology, IEA based on CYP1B1 (Hsa)
- spok (spookier): implicated via orthology, IEA based on CYP1B1 (Hsa)
- Src42A (Src oncogene at 42A): marker via orthology, IEA based on SRC (Hsa)
- St1 (Sulfotransferase 1): implicated via orthology, IEA based on SULT1A1 (Hsa)
- St3 (Sulfotransferase 3): implicated via orthology, IEA based on SULT1A1 (Hsa)
- tefu (telomere fusion): implicated via orthology, IEA based on ATM (Hsa)
- trr (trithorax-related): implicated via orthology, IEA based on KMT2D (Hsa)
- XNP (XNP): marker via orthology, IEA based on ATRX (Hsa)
- Xpc (Xeroderma pigmentosum, complementation group C): implicated via orthology, IEA based on XPC (Hsa)
